Organism: Homo sapiens
Source: Harmonizome dataset GeneRIF Biological Term Annotations
Set type: biological term
Association: gene-biological term associations from literature-supported statements describing functions of genes
Measurement: association by literature curation

Genes (30):
APOE APP BAX C1QA C1QB C1QC CBX3 CD44 DEFA1 DYSF EDNRB EGFR EIF3B EIF3J HLA-B IRAK1 ITM2B KIF2C KIR3DL1 MAPRE1 MAPT MIR34A MYB MYOF PLN
PSEN1 QPCT TGFB1 TP53 YWHAB

Set: held
